# glycogen storage disease II

Organism: Homo sapiens
Source: GenCC gene-disease validity submissions

Genes (1):
- GAA (alpha glucosidase): definitive (autosomal recessive, ClinGen) PMID:1856189 PMID:3108320; strong (autosomal recessive, Genomics England PanelApp); strong (autosomal recessive, Labcorp Genetics (formerly Invitae)) PMID:16634037 PMID:18425781; definitive (autosomal recessive, Laboratory for Molecular Medicine); 4 more

Identifier: MONDO:0009290
